ARTEMISININ
Homo sapiens, Probes & Drugs

Targets (4):
- ALDH1A1 (aldehyde dehydrogenase 1 family member A1): biochemical pActivity 4.45
- FFP: biochemical pActivity 4.05
- HPGD (15-hydroxyprostaglandin dehydrogenase): biochemical pActivity 4.4
- HSD17B10 (hydroxysteroid 17-beta dehydrogenase 10): biochemical pActivity 4.4
